# tetrapyrrole biosynthetic process

Organism: Gallus gallus
Source: Gene Ontology annotations
Aspect: biological process
Evidence codes: IEA electronic annotation

The chemical reactions and pathways leading to the formation of tetrapyrroles, natural pigments containing four pyrrole rings joined by one-carbon units linking position 2 of one pyrrole ring to position 5 of the next.

Genes annotated directly: involved in, IEA (4):
ALAS1, HDHD3, HMBS, UROS

Further genes annotated to more specific terms (12):
- A0A8V0YWF9
- ABCB10 (ATP binding cassette subfamily B member 10)
- ABCB6 (ATP binding cassette subfamily B member 6)
- COX10 (COX10, heme A:farnesyltransferase cytochrome c oxidase assembly factor)
- COX15 (COX15, cytochrome c oxidase assembly homolog)
- CPOX (coproporphyrinogen oxidase)
- FECH (ferrochelatase)
- PGRMC1 (progesterone receptor membrane component 1)
- PPOX (protoporphyrinogen oxidase)
- RSAD1 (radical S-adenosyl methionine domain containing 1)
- TATDN3 (TatD DNase domain containing 3)
- UROD (uroporphyrinogen decarboxylase)

Identifier: GO:0033014
Synonyms: tetrapyrrole anabolism; tetrapyrrole biosynthesis; tetrapyrrole formation; tetrapyrrole synthesis
Parent terms: is a biosynthetic process; is a tetrapyrrole metabolic process
Child terms with annotated genes: porphyrin-containing compound biosynthetic process (15)
